Disease: short-rib thoracic dysplasia 9 with or without polydactyly
Species: Rattus norvegicus
Database: Alliance of Genome Resources disease annotations
Description: An asphyxiating thoracic dystrophy that has material basis in homozygous or compound heterozygous mutation in the IFT140 gene on chromosome 16p13.
Identifier: DOID:0110097
Synonyms: conorenal dysplasia; conorenal syndrome; Mainzer-Saldino chondrodysplasia; Mainzer-Saldino disease; Mainzer-Saldino syndrome; MZSDS
Parent terms: is a asphyxiating thoracic dystrophy; is a autosomal recessive disease; is a cerebellar ataxia; is a retinitis pigmentosa
Evidence codes: IEA electronic annotation

Associated genes (1):
- Ift140 (intraflagellar transport 140): implicated via orthology, IEA based on IFT140 (Hsa); IEA based on Ift140 (Mmu)
